increased circulating interleukin-1 beta level
Mus musculus (genes given as human orthologs), Harmonizome dataset MPO Gene-Phenotype Associations

increased in the amount in the blood of an interleukin-1 subtype that is synthesized as an inactive membrane-bound pro-protein on monocytes, macrophages and other cells; proteolytic processing of the precursor form by caspase 1 results in release of the active form of interleukin-1beta from the membrane (Mammalian Phenotype Ontology, MP_0008641)

Link: http://www.informatics.jax.org/searches/Phat.cgi?id=MP:0008641
Set type: phenotype
Association: gene-phenotype associations from phenotyping studies of knockout mice
Measurement: association by various assays depending on phenotype

Genes (24):
- ATG16L1 (autophagy related 16 like 1)
- BRD2 (bromodomain containing 2)
- C3AR1 (complement C3a receptor 1)
- CTSE (cathepsin E)
- IL10 (interleukin 10)
- IL10RA (interleukin 10 receptor subunit alpha)
- IL1R1 (interleukin 1 receptor type 1)
- IL27RA (interleukin 27 receptor subunit alpha)
- LDLR (low density lipoprotein receptor)
- LIF (LIF interleukin 6 family cytokine)
- MEFV (MEFV innate immunity regulator, pyrin)
- MEP1A (meprin A subunit alpha)
- NCOA3 (nuclear receptor coactivator 3)
- NFE2L2 (NFE2 like bZIP transcription factor 2)
- NLRP3 (NLR family pyrin domain containing 3)
- PCSK1 (proprotein convertase subtilisin/kexin type 1)
- PRF1 (perforin 1)
- PTPN6 (protein tyrosine phosphatase non-receptor type 6)
- RAB27A (RAB27A, member RAS oncogene family)
- SOCS2 (suppressor of cytokine signaling 2)
- STX11 (syntaxin 11)
- TBK1 (TANK binding kinase 1)
- THBD (thrombomodulin)
- TIPE2 (TNF alpha induced protein 8 like 2)
